microRNA set: HLA-B
Species: Homo sapiens
Database: miEAA, miRTarBase mature

microRNAs (42):
- hsa-miR-4675
- hsa-miR-4492
- hsa-miR-1301-3p
- hsa-miR-6895-3p
- hsa-miR-5584-5p
- hsa-miR-6766-5p
- hsa-miR-6750-5p
- hsa-miR-615-3p
- hsa-miR-593-3p
- hsa-miR-936
- hsa-miR-6876-3p
- hsa-miR-762
- hsa-miR-9500
- hsa-miR-1306-5p
- hsa-miR-30d-3p
- hsa-miR-199b-3p
- hsa-miR-222-5p
- hsa-miR-6845-3p
- hsa-miR-6829-5p
- hsa-miR-541-3p
- hsa-miR-4741
- hsa-miR-4498
- hsa-miR-199a-3p
- hsa-miR-495-5p
- hsa-miR-6822-5p
- hsa-miR-6756-5p
- hsa-miR-30e-3p
- hsa-miR-3620-5p
- hsa-miR-10b-3p
- hsa-miR-548ao-5p
- hsa-miR-5001-5p
- hsa-miR-3129-5p
- hsa-miR-30a-3p
- hsa-miR-5047
- hsa-miR-548ax
- hsa-miR-626
- hsa-miR-654-5p
- hsa-miR-7156-3p
- hsa-miR-1587
- hsa-miR-4656
- hsa-miR-6818-3p
- hsa-miR-4660
